# Naive T(Th0) cell, Intestine

Organism: Homo sapiens
Source: CellMarker 2.0
Tissue: Intestine
Condition: normal

Marker genes (5):
- SELL (selectin L): reported as CD62L; experiment (PMID 30664737, 35192548)
- CD45RA: experiment (PMID 35192548)
- CCR7 (C-C motif chemokine receptor 7): experiment (PMID 30664737, 35192548)
- TCF7 (transcription factor 7): experiment (PMID 35192548)
- CD27 (CD27 molecule): experiment (PMID 35192548)

Cell Ontology: CL:0000898
Papers: Memory CD4 T cells are generated in the human fetal intestine+. Nature immunology 2019 (PMID 30664737) | Multiplexed single-cell analysis reveals prognostic and nonprognostic T cell types in human colorectal cancer. JCI insight 2022 (PMID 35192548)
